Organism: Homo sapiens
Source: MSigDB 2026.2.Hs, GO cellular component

Members (194):
ABCA4, ADCY3, AHI1, ANK3, ARL13A, ARL13B, ARL3, ARR3, ATP1A4, BBS4, BSG, C1orf115, CACNA1F, CCDC66, CDC14A, CDHR1, CEP250, CEP290, CEP89, CERKL, CETN1, CETN2, CETN3, CFAP410, CFAP69,
CFAP96, CIB2, CNGA1, CNGA2, CNGA3, CNGA4, CNGB1, CNGB3, CRB1, DCDC2, DHRS3, DRD1, DRD2, DRD5, DYNLL2, ELMOD3, ENKD1, ERICH3, EXOC4, EYS, FAM161A, GALR2, GALR3, GLI1, GLI2,
GLI3, GLIS2, GNA11, GNAQ, GNAT1, GNAT2, GNAT3, GNB1, GNB5, GNGT1, GPR161, GPR83, GRK1, GRK2, GRK4, GRK7, GRXCR1, GUCA1A, GUCA1ANB-GUCA1A, GUCA1B, GUCA1C, GUCY2D, GUCY2F, HNF1A, HYLS1,
IFT122, IFT140, IFT20, IFT52, IFT57, IFT80, IFT88, IFTAP, IMPG1, INHA, IQCB1, KIAA1549, KIF3A, KIFAP3, KNCN, LCA5, LYAR, MAGI2, MAK, MAP1A, MAP1B, MC4R, MCHR1, MERTK, MKKS,
MYO3B, MYO7A, MYRIP, NAPEPLD, NPFFR1, NPHP1, NPHP4, NPY2R, NPY5R, NXNL1, OCRL, OPN1LW, OPN1MW, OPN1MW2, OPN1MW3, OPN1SW, OPN3, OPN4, OPN5, PCARE, PCDH15, PCDHB13, PCDHB15, PDC, PDE6A,
PDE6B, PDE6C, PDE6D, PDE6G, PDE6H, PEX6, PHLPP2, PHYH, PIP4K2A, PKD1L1, PKD2, PKD2L1, PKHD1, PPEF2, PRCD, PROM1, PRPH2, PTCH1, PTCH2, PTGS1, RAB27A, RAB37, RAB8A, RAC1, RCVRN,
RD3, RGS9, RGS9BP, RHO, ROM1, RP1, RP1L1, RPGR, RPGRIP1, RPGRIP1L, RSPH9, SAG, SAXO6, SDCCAG8, SEPTIN2, SEPTIN7, SEPTIN9, SHANK2, SLC24A1, SLC24A2, SLC24A4, SMO, SPATA7, SPTBN5, SSTR3,
STRC, STRCP1, STX3, SUFU, TBCC, TOPORS, TSGA10IP, TTC8, TTLL4, TTLL6, TUBG1, TULP1, TULP3, USH1C, USH1G, USH2A, VCAN, WDR19, WHRN

Set: GOCC_NON_MOTILE_CILIUM
non-motile cilium
Exact source: GO:0097730
